46,XY complete gonadal dysgenesis
Homo sapiens, GenCC gene-disease validity submissions

Identifier: MONDO:0010765

Genes (8):
- SRY (sex determining region Y): supportive (autosomal dominant, Orphanet) PMID:20301714
- CBX2 (chromobox 2): supportive (autosomal dominant, Orphanet) PMID:19361780
- DHX37 (DEAH-box helicase 37): supportive (autosomal dominant, Orphanet) PMID:31337883
- DHH (desert hedgehog signaling molecule): supportive (autosomal dominant, Orphanet) PMID:20301714
- MAP3K1 (mitogen-activated protein kinase kinase kinase 1): supportive (autosomal dominant, Orphanet) PMID:21129722
- SOX9 (SRY-box transcription factor 9): supportive (autosomal dominant, Orphanet) PMID:22051515
- NR0B1 (nuclear receptor subfamily 0 group B member 1): supportive (autosomal dominant, Orphanet) PMID:30879272
- NR5A1 (nuclear receptor subfamily 5 group A member 1): supportive (autosomal dominant, Orphanet) PMID:20301714
